# GABAergic neuron, Primary visual cortex

Organism: Mus musculus
Source: CellMarker 2.0
Tissue: Primary visual cortex
Condition: normal

Marker genes (1):
- Gad2 (glutamic acid decarboxylase 2): reported as GAD65; experiment (PMID 35063073)

Cell Ontology: CL:0000617
Papers: Vision-dependent specification of cell types and function in the developing cortex. Cell 2022 (PMID 35063073)
